Organism: Homo sapiens
Source: Human Phenotype Ontology gene annotations

Genes with this phenotype in their diseases (2):
- NDUFB11 (NADH:ubiquinone oxidoreductase subunit B11): linear skin defects with multiple congenital anomalies 3 (OMIM:300952, 1/2)
- KRAS (KRas proto-oncogene, GTPase): oculoectodermal syndrome (OMIM:600268, 2/2)

Phenotype: Hyperpigmented streaks
Identifier: HP:0007572
Parent terms: is a Irregular hyperpigmentation
